# Neutrophil Blood Human

Organism: Homo sapiens
Source: Enrichr library CellMarker 2024
Set type: marker genes of a cell type
Resource: http://bio-bigdata.hrbmu.edu.cn/CellMarker/

Genes (49):
CD33, CXCR1, FCGR2A, NCAM1, HLA-C, CXCR4, HLA-A, LTF, MS4A1, CD14, HLA-B, IL3RA, CD19, TFRC, FCGR3B, FCGR1A, SELL, CR1, CSF3R, FUT4, CXCR3, CD274, CXCR2, ENPP3, KIT,
CCR7, FCGR3A, GYPA, MME, LCN2, DEFA4, CD101, CD48, IL7R, CD86, CD38, TLR2, CEACAM8, NELL1, ITGA2B, PTPRC, PECAM1, PDCD1, PLAUR, JAML, CD177, PPP1R9B, CD34, C5AR1
